Pathway: Conjugation of carboxylic acids
Species: Rattus norvegicus
Database: Reactome, Enrichment Map gene sets
Identifier: R-RNO-159424.1
Note: members projected from human orthologs

Genes (5):
Glyat, Acsm5, Acsm4, Glyatl3, Acsm2
